GO term: axoneme assembly
Species: Macaca mulatta
Database: Gene Ontology annotations
Description: The assembly and organization of an axoneme, the bundle of microtubules and associated proteins that forms the core of cilia (also called flagella) in eukaryotic cells and is responsible for their movements.
Identifier: GO:0035082
Synonyms: ciliary axoneme assembly; cilium axoneme assembly; flagellar axoneme assembly; flagellum axoneme assembly
Parent terms: is a microtubule bundle formation; is a cellular component assembly; part of cilium assembly
Child terms with annotated genes: sperm axoneme assembly (26); radial spoke assembly (2); axonemal dynein complex assembly (30); axonemal central apparatus assembly (5)
Aspect: biological process
Evidence codes: IBA biological aspect of ancestor; IEA electronic annotation

Genes annotated directly (1):
- RSPH1 (radial spoke head component 1): involved in, IEA; IBA

Genes annotated directly: involved in, IBA (8):
- A0A1D5QA68
- CPLANE2 (ciliogenesis and planar polarity effector complex subunit 2)
- DNAAF1 (dynein axonemal assembly factor 1)
- JHY (junctional cadherin complex regulator)
- LRGUK (leucine rich repeats and guanylate kinase domain containing)
- RSPH6A (radial spoke head 6 homolog A)
- TTLL3 (tubulin tyrosine ligase like 3)
- TTLL8 (tubulin tyrosine ligase like 8)

Genes annotated directly: involved in, IEA (12):
CFAP46, DCLK1, DCX, FOXJ1, HIGD1A, HOATZ, IFT56, PIERCE1, PIERCE2, SELENOI, SPACA9, STK36

Genes annotated directly: involved in, IBA; IEA (5):
- DRC4 (dynein regulatory complex subunit 4)
- LOC696443
- RSPH4A (radial spoke head component 4A)
- RSPH9 (radial spoke head component 9)
- SPAG16 (sperm associated antigen 16)

Further genes annotated to more specific terms (56):
- DNAAF5 (dynein axonemal assembly factor 5)
- DNAH1 (dynein axonemal heavy chain 1)
- CCDC146 (coiled-coil domain containing 146)
- CFAP47 (cilia and flagella associated protein 47)
- DNAH7 (dynein axonemal heavy chain 7)
- ODAD4 (outer dynein arm docking complex subunit 4)
- DNAI1 (dynein axonemal intermediate chain 1)
- BBOF1 (basal body orientation factor 1)
- TTLL5 (tubulin tyrosine ligase like 5)
- ZMYND12 (zinc finger MYND-type containing 12)
- LRRC61 (leucine rich repeat containing 61)
- CEP131 (centrosomal protein 131)
- DNAAF6 (dynein axonemal assembly factor 6)
- DNAAF2 (dynein axonemal assembly factor 2)
- CFAP206 (cilia and flagella associated protein 206)
- HYDIN (HYDIN axonemal central pair apparatus protein)
- DRC2 (dynein regulatory complex subunit 2)
- TBC1D21 (TBC1 domain family member 21)
- DNAH8 (dynein axonemal heavy chain 8)
- DNAAF11 (dynein axonemal assembly factor 11)
- DNAI3 (dynein axonemal intermediate chain 3)
- CCDC63 (coiled-coil domain containing 63)
- DNHD1 (dynein heavy chain domain 1)
- TTLL1 (TTL family tubulin polyglutamylase complex subunit L1)
- ODAD3 (outer dynein arm docking complex subunit 3)
- TPGS1 (tubulin polyglutamylase complex subunit 1)
- CCDC39 (coiled-coil domain 39 molecular ruler complex subunit)
- ZMYND10 (zinc finger MYND-type containing 10)
- DNAAF3 (dynein axonemal assembly factor 3)
- CFAP44 (cilia and flagella associated protein 44)
- DNAAF19 (dynein axonemal assembly factor 19)
- DNAH2 (dynein axonemal heavy chain 2)
- DRC9 (dynein regulatory complex subunit 9)
- MEIG1 (meiosis/spermiogenesis associated 1)
- DNAI4 (dynein axonemal intermediate chain 4)
- DNAH5 (dynein axonemal heavy chain 5)
- DRC7 (dynein regulatory complex subunit 7)
- CFAP97D1 (CFAP97 domain containing 1)
- DNAL1 (dynein axonemal light chain 1)
- DNAJB13 (DnaJ heat shock protein family (Hsp40) member B13)
- ARMC2 (armadillo repeat containing 2)
- CFAP58 (cilia and flagella associated protein 58)
- DNAH3 (dynein axonemal heavy chain 3)
- CFAP65 (cilia and flagella associated protein 65)
- CFAP43 (cilia and flagella associated protein 43)
- SPAG17 (sperm associated antigen 17)
- CFAP91 (cilia and flagella associated protein 91)
- CFAP157 (cilia and flagella associated protein 157)
- LRRC23 (leucine rich repeat containing 23)
- DNAI2 (dynein axonemal intermediate chain 2)
- DAW1 (dynein assembly factor with WD repeats 1)
- CFAP20 (cilia and flagella associated protein 20)
- SPEF2 (sperm flagellar 2)
- DNAAF4 (dynein axonemal assembly factor 4)
- TTC12 (tetratricopeptide repeat domain 12)
- MNS1 (meiosis specific nuclear structural 1)
